# GOBP_REGULATION_OF_TYPE_B_PANCREATIC_CELL_APOPTOTIC_PROCESS

Organism: Homo sapiens
Source: MSigDB 2026.2.Hs, GO biological process

regulation of type B pancreatic cell apoptotic process

Members (9):
- CARTPT (CART prepropeptide)
- CAST (calpastatin)
- EIF2S1 (eukaryotic translation initiation factor 2 subunit alpha)
- IL6 (interleukin 6)
- ISL1 (ISL LIM homeobox 1)
- NEUROD1 (neuronal differentiation 1)
- SRSF6 (serine and arginine rich splicing factor 6)
- TCF7L2 (transcription factor 7 like 2)
- WFS1 (wolframin ER transmembrane glycoprotein)

Exact source: GO:2000674
